Organism: Rattus norvegicus
Source: Alliance of Genome Resources disease annotations
Evidence codes: IEA electronic annotation

Associated genes (14):
- Agtr1a (angiotensin II receptor, type 1a): marker via orthology, IEA based on AGTR1 (Hsa)
- Agtr1b (angiotensin II receptor, type 1b): marker via orthology, IEA based on AGTR1 (Hsa)
- Agtr2 (angiotensin II receptor, type 2): implicated via orthology, IEA based on AGTR2 (Hsa)
- Csf1 (colony stimulating factor 1): marker via orthology, IEA based on CSF1 (Hsa)
- Havcr1 (hepatitis A virus cellular receptor 1): marker via orthology, IEA based on HAVCR1 (Hsa)
- Havcr1l1 (hepatitis A virus cellular receptor 1 like 1): marker via orthology, IEA based on HAVCR1 (Hsa)
- Havcr1l2 (hepatitis A virus cellular receptor 1 like 2): marker via orthology, IEA based on HAVCR1 (Hsa)
- Ifng (interferon gamma): implicated via orthology, IEA based on IFNG (Hsa)
- Igf1r (insulin-like growth factor 1 receptor): marker via orthology, IEA based on IGF1R (Hsa)
- Robo2 (roundabout guidance receptor 2): implicated via orthology, IEA based on ROBO2 (Hsa)
- Sox17 (SRY-box transcription factor 17): implicated via orthology, IEA based on SOX17 (Hsa)
- Timd2 (T-cell immunoglobulin and mucin domain containing 2): marker via orthology, IEA based on HAVCR1 (Hsa)
- Tnxb (tenascin XB): implicated via orthology, IEA based on TNXB (Hsa)
- Upk3a (uroplakin 3A): implicated via orthology, IEA based on Upk3a (Mmu)

Further genes annotated to more specific terms (11):
Mmp9, Timp1, Hspa1b, Zng1a, Bmp4, Chrna3, Lifr, Pax2, Tbx18, Dstyk, Nrip1

Disease: vesicoureteral reflux
A ureteral disease characterized by backward flow of urine from the urinary bladder into the ureter.
Identifier: DOID:9620
Synonyms: vesico-ureteral reflux; vesicoureteral reflux 1; VUR; VUR1
Parent terms: is a ureteral disease; is a bladder disease
Child terms with annotated genes: congenital anomalies of the kidney and urinary tract (11)
